Organism: Mus musculus
Source: miEAA, miRTarBase mature

microRNAs (15):
mmu-miR-10a-5p, mmu-miR-10b-5p, mmu-miR-1195, mmu-miR-1955-5p, mmu-miR-298-5p, mmu-miR-3089-5p, mmu-miR-339-5p, mmu-miR-431-5p, mmu-miR-5135, mmu-miR-546, mmu-miR-669e-5p, mmu-miR-694, mmu-miR-706, mmu-miR-709, mmu-miR-804

microRNA set: Rbm11
